Compound: mirtazapine
Species: Homo sapiens
Database: DSigDB
Evidence: approved drug, PubChem bioassay activity

Targets (12):
- HTR2C (5-hydroxytryptamine receptor 2C): Ki 0.039 uM
- HRH1 (histamine receptor H1): Ki 0.0016 uM
- CYP2C9 (cytochrome P450 family 2 subfamily C member 9): Potency 0.0501 uM
- HTR7 (5-hydroxytryptamine receptor 7): Ki 0.265 uM
- CYP2D6 (cytochrome P450 family 2 subfamily D member 6 (gene/pseudogene)): Potency 0.5012 uM
- HTR2A (5-hydroxytryptamine receptor 2A): Ki 0.069 uM
- HTR3A (5-hydroxytryptamine receptor 3A): Ki 2.9 uM
- ADRA2B (adrenoceptor alpha 2B)
- ADRA2C (adrenoceptor alpha 2C): Ki 0.018 uM
- DRD3 (dopamine receptor D3): Ki 5.723 uM
- ADRA2A (adrenoceptor alpha 2A): Ki 0.02 uM
- CYP2C19 (cytochrome P450 family 2 subfamily C member 19): Potency 0.0501 uM
